# positive regulation of regulated secretory pathway

Organism: Homo sapiens
Source: Harmonizome dataset GO Biological Process Annotations
Set type: biological process
Association: gene-biological process associations from curated gene annotations
Measurement: association by literature curation

Any process that activates or increases the frequency, rate or extent of regulated secretory pathway. (Gene Ontology, GO_1903307)

Genes (22):
AP1G1 STX4 CRHR1 GAB2 F2RL1 ADORA2B RAB27A FCER1G FCER1A SYK RAB3A FGR IL13 RAB15 SNX4 LAMP1 VAMP7 ADORA3 VAMP8 UNC13D MS4A2 RAB3D

Link: http://amigo.geneontology.org/amigo/term/GO:1903307
